Tonsil-L2-MBC-like Proli2
Homo sapiens, Enrichr library Azimuth 2023

Set type: marker genes of a cell type
Resource: https://azimuth.hubmapconsortium.org/

Genes (9):
NCAPG, DTL, MCM6, SMC4, CLSPN, ASPM, POLQ, SPC25, RRM2
